Organism: Homo sapiens
Source: Enrichr library lncHUB lncRNA Co-Expression
Set type: genes whose expression correlates most with the named gene across public RNA-seq samples
Resource: https://amp.pharm.mssm.edu/lnchub/

Genes (100):
- ACSS3 (acyl-CoA synthetase short chain family member 3)
- ANKRD61 (ankyrin repeat domain 61)
- ARHGAP5 (Rho GTPase activating protein 5)
- ARL6 (ARF like GTPase 6)
- ATP6V0D2 (ATPase H+ transporting V0 subunit d2)
- ATP6V1A (ATPase H+ transporting V1 subunit A)
- CALML3 (calmodulin like 3)
- CAPS2 (calcyphosine 2)
- CCDC144A (coiled-coil domain containing 144A)
- CDH7 (cadherin 7)
- CIBAR1 (CBY1 interacting BAR domain containing 1)
- CLNK (cytokine dependent hematopoietic cell linker)
- CNTNAP5 (contactin associated protein family member 5)
- COX7A1 (cytochrome c oxidase subunit 7A1)
- CUL5 (cullin 5)
- DGKI (diacylglycerol kinase iota)
- DNAH14 (dynein axonemal heavy chain 14)
- EBF2 (EBF transcription factor 2)
- EBLN2 (endogenous Bornavirus like nucleoprotein 2)
- ELOA2 (elongin A2)
- EXPH5 (exophilin 5)
- FANCM (FA complementation group M)
- FOXP2 (forkhead box P2)
- GCNT7 (glucosaminyl (N-acetyl) transferase family member 7)
- GLIPR1L1 (GLIPR1 like 1)
- GLS (glutaminase)
- GPRIN3 (GPRIN family member 3)
- H2AC1 (H2A clustered histone 1)
- HIPK3 (homeodomain interacting protein kinase 3)
- HOOK3 (hook microtubule tethering protein 3)
- HS6ST3 (heparan sulfate 6-O-sulfotransferase 3)
- KIAA1328 (KIAA1328)
- KRABD5 (KRAB domain containing 5)
- LGSN (lengsin, lens protein with glutamine synthetase domain)
- LIN7A (lin-7 cell polarity scaffold A)
- LRRC9 (leucine rich repeat containing 9)
- MAN2A1 (mannosidase alpha class 2A member 1)
- MBD5 (methyl-CpG binding domain protein 5)
- MINDY2 (MINDY lysine 48 deubiquitinase 2)
- MIPOL1 (mirror-image polydactyly 1)
- MOB1B (MOB kinase activator 1B)
- MTMR7 (myotubularin related protein 7)
- NAA30 (N-alpha-acetyltransferase 30, NatC catalytic subunit)
- NFAT5 (nuclear factor of activated T cells 5)
- NYAP2 (neuronal tyrosine-phosphorylated phosphoinositide-3-kinase adaptor 2)
- OCLM
- OR1B1 (olfactory receptor family 1 subfamily B member 1)
- OR1L8 (olfactory receptor family 1 subfamily L member 8)
- OXCT1 (3-oxoacid CoA-transferase 1)
- PDE4D (phosphodiesterase 4D)
- PLCL2 (phospholipase C like 2)
- PLCZ1 (phospholipase C zeta 1)
- POU5F2 (POU domain class 5, transcription factor 2)
- POU6F2 (POU class 6 homeobox 2)
- PPM1A (protein phosphatase, Mg2+/Mn2+ dependent 1A)
- PPM1L (protein phosphatase, Mg2+/Mn2+ dependent 1L)
- PPP1R9A (protein phosphatase 1 regulatory subunit 9A)
- PPP4R2 (protein phosphatase 4 regulatory subunit 2)
- PSMB11 (proteasome subunit beta 11)
- QSER1 (glutamine and serine rich 1)
- RALGAPA1 (Ral GTPase activating protein catalytic subunit alpha 1)
- RBM12B (RNA binding motif protein 12B)
- RNF152 (ring finger protein 152)
- RO60 (Ro60, Y RNA binding protein)
- SLC15A5 (solute carrier family 15 member 5)
- SLC16A7 (solute carrier family 16 member 7)
- SLC44A5 (solute carrier family 44 member 5)
- SNX13 (sorting nexin 13)
- SPMIP2 (sperm microtubule inner protein 2)
- STPG2 (sperm tail PG-rich repeat containing 2)
- SYT10 (synaptotagmin 10)
- TACR3 (tachykinin receptor 3)
- TAS2R13 (taste 2 receptor member 13)
- TAS2R19 (taste 2 receptor member 19)
- TAS2R20 (taste 2 receptor member 20)
- TAS2R30 (taste 2 receptor member 30)
- TAS2R31 (taste 2 receptor member 31)
- TAS2R46 (taste 2 receptor member 46)
- TAS2R50 (taste 2 receptor member 50)
- TBC1D19 (TBC1 domain family member 19)
- THSD7A (thrombospondin type 1 domain containing 7A)
- TIMD4 (T cell immunoglobulin and mucin domain containing 4)
- TMEM33 (transmembrane protein 33)
- TOGARAM1 (TOG array regulator of axonemal microtubules 1)
- TRAPPC6B (trafficking protein particle complex subunit 6B)
- UBE2Q2P16 (UBE2Q2 pseudogene 16)
- UHMK1 (U2AF homology motif kinase 1)
- UNC13C (unc-13 homolog C)
- UTP20 (UTP20 small subunit processome component)
- WDR74 (WD repeat domain 74)
- WNT16 (Wnt family member 16)
- YAF2 (YY1 associated factor 2)
- ZBTB41 (zinc finger and BTB domain containing 41)
- ZDHHC21 (zDHHC palmitoyltransferase 21)
- ZNF124 (zinc finger protein 124)
- ZNF493 (zinc finger protein 493)
- ZNF678 (zinc finger protein 678)
- ZNF717 (zinc finger protein 717)
- ZNF91 (zinc finger protein 91)
- ZYG11B (zyg-11 family member B, cell cycle regulator)

Set: SLC14A2-AS1
